Organism: Caenorhabditis elegans
Source: WormBase anatomy annotations

Genes expressed here (6):
- egl-18 (Putative transcription factor egl-18): WBPaper00004833
- elt-6 (Transcription factor elt-6): WBPaper00004833
- hcp-3 (Histone H3-like centromeric protein hcp-3): uncertain, WBPaper00005281
- hlh-2 (Helix-loop-helix protein hlh-2): WBPaper00002826
- nhr-2 (Nuclear hormone receptor family member nhr-2): uncertain, WBPaper00002779
- ten-1 (EGF-like domain-containing protein;Teneurin-1;Tox-GHH domain-containing protein): WBPaper00025239

Genes expressed here: WBPaper00040986 (29):
dpl-1, fkh-4, pax-3, eor-1, ceh-43, swsn-7, nhr-25, pbrm-1, dhhc-10, F16B12.6, R144.3, T22C8.3, nfyb-1, hnd-1, die-1, ceh-41, sma-9, cep-1, mir-57, sup-37, ceh-21, elt-1, rad-54.L2, moe-3, nhr-23,
nob-1, lin-26, C25D7.10, saeg-2

Structure: ABplapppp
embryonic cell
Identifier: WBbt:0006656
Parent terms: is a embryonic cell
